GO term: fibrinolysis
Species: Danio rerio
Database: Gene Ontology annotations
Description: A process that solubilizes fibrin in the bloodstream of a multicellular organism, chiefly by the proteolytic action of plasmin.
Identifier: GO:0042730
Parent terms: is a negative regulation of blood coagulation
Aspect: biological process
Evidence codes: IBA biological aspect of ancestor; IEA electronic annotation

Genes annotated directly (3):
- fga (fibrinogen alpha chain): involved in, IBA
- cpb2 (carboxypeptidase B2 (plasma)): involved in, IEA; IBA
- plg (plasminogen): involved in, IBA; IEA
